Organism: Rattus norvegicus
Source: Wikipathways, Enrichment Map gene sets

Genes (2):
- Gast (gastrin)
- Ins2 (insulin 2)

Pathway: Acetate mediated promotion of metabolic syndrome
Identifier: WP3650
